microRNA set: GO0005247 voltage gated chloride channel activity
Species: Homo sapiens
Database: miEAA, miRWalk GO mature

microRNAs (25):
hsa-miR-1-3p, hsa-miR-106b-3p, hsa-miR-10a-3p, hsa-miR-122-5p, hsa-miR-124-3p, hsa-miR-125a-5p, hsa-miR-1260b, hsa-miR-130b-3p, hsa-miR-142-3p, hsa-miR-148b-3p, hsa-miR-155-5p, hsa-miR-15b-5p, hsa-miR-183-3p, hsa-miR-192-5p, hsa-miR-193b-3p, hsa-miR-197-3p, hsa-miR-21-5p, hsa-miR-221-3p, hsa-miR-25-3p, hsa-miR-26a-5p, hsa-miR-26b-5p, hsa-miR-335-5p, hsa-miR-548b-3p, hsa-miR-769-3p, hsa-miR-92a-3p
